hsa-miR-1284
Homo sapiens, Harmonizome dataset TargetScan Predicted Conserved microRNA Targets

microRNA 1284. microRNAs (miRNAs) are short (20-24 nt) non-coding RNAs that are involved in post-transcriptional regulation of gene expression in multicellular organisms by affecting both the stability and translation of mRNAs. miRNAs are transcribed by RNA polymerase II as part of capped and polyadenylated primary transcripts (pri-miRNAs) that can be either protein-coding or non-coding. The primary transcript is cleaved by the Drosha ribonuclease III enzyme to produce an approximately 70-nt stem-loop precursor miRNA (pre-miRNA), which is further cleaved by the cytoplasmic Dicer ribonuclease to generate the mature miRNA and antisense miRNA star (miRNA*) products. The mature miRNA is incorporated into a RNA-induced silencing complex (RISC), which recognizes target mRNAs through imperfect base pairing with the miRNA and most commonly results in translational inhibition or destabilization of the target mRNA. The RefSeq represents the predicted microRNA stem-loop. [provided by RefSeq, Sep 2009] (NCBI Entrez Gene Database, 100302112)

Link: http://www.targetscan.org/cgi-bin/targetscan/vert_70/targetscan.cgi?mirg=hsa-miR-1284
Set type: microRNA
Association: target gene-microRNA associations predicted using conserved miRNA seed sequences
Measurement: association by computational motif search

Genes (384):
IREB2, USF3, RAB33A, ZNF384, CSPP1, FNDC3B, SLC19A2, RAB10, PRDM12, IRF2BPL, SPRY4, ZCCHC18, NOTCH3, NRXN1, ADRB2, MARK3, DCAF7, DNAJB4, BTBD7, TAOK1, NFASC, RB1CC1, MIER3, KCNE4, KMT2E,
NDST3, JUP, CARMIL3, TXLNG, MAK, GIN1, VAMP1, FAM76B, REV3L, ITSN1, PLCXD3, RXRG, DAGLA, MATCAP1, FOXD3, SSX2IP, PSD3, ERBIN, DCUN1D4, FAM174A, PACRG, THAP12, NHS, SCAF8, NOM1,
RBM47, RNF214, NBN, SAP30L, NASP, ARHGEF12, EP300, RCN2, AP3S1, HIVEP1, ZNF281, GABRA1, GAS1, GOSR1, ID4, EIF4ENIF1, BRD10, DOCK3, HACE1, LDLR, SELENOK, EIF4A1, TMEM68, PEX14, CERS5,
ANK1, LUZP6, DLG2, SEC24D, PAPOLG, NUP153, SPOCK3, PAQR9, MYCBP, ZC3H11A, CPEB2, ACSL3, STRBP, SNAI1, FRMD4A, ATP2B2, NRIP1, MEF2C, TSHZ3, TTC33, LIN9, SORBS1, USP24, HMGB2, UBR5,
KBTBD2, WWC1, VAPB, SMIM29, ZNF652, MPPED2, PTPN14, ADIPOR2, IAPP, SETX, RTF1, SRGAP1, CYTH1, ATXN7, SMARCAD1, TGFBR3, LRRC55, ZBTB2, HMGB1, MTPN, CUL1, KALRN, UBE2D1, TAOK3, KCNQ3,
CXXC4, PSEN2, TNS3, ZFPM2, SLITRK3, CALM2, SRSF10, ZFP36L1, AFF4, RNF2, JAG1, CDH6, SVIL, HOXC8, NREP, TAFA2, ST6GALNAC3, RIF1, KRAS, NIPBL, SMOC1, SLC71A1, RBFOX2, LRRC1, STIM2,
ANKRD13C, BICRAL, SOX2, NTRK3, VCL, TOR1AIP2, CCNE2, ANKS1B, POU2F3, MAST4, MARK1, SPTSSA, GABPA, LBR, ARF3, EPB41L2, FMNL2, SGTB, ZBTB44, YES1, MAP6, GLIS3, IRX3, ZSCAN29, VCAN,
ARHGAP29, ASXL2, RBM27, ARL4C, BCLAF3, SP8, FRMD4B, CCNY, ZSWIM6, FBXL17, MED14, TSC22D2, BCL9, C6orf62, CBX7, ISL1, KLF12, ZNRF3, MAP2, ADGRF5, CDK19, TADA1, TRERF1, ARID5B, UBE2F,
TLE4, FZD5, SIPA1L2, TAFA1, SMARCB1, PRDM16, KCNMA1, USP9X, SLTM, GSE1, PDS5B, CNOT6L, CHMP5, ADNP, CACNB2, TSC22D1, PPP2R2C, PRR12, NOS1, JAK2, MAFB, PHAF1, ENSA, PAK2, LSM14A,
FMR1, PPM1K, GLG1, SRGAP2, STYX, LYRM4, SLC6A15, MAP2K4, VLDLR, ARHGAP39, POU4F1, TAB2, MARCHF6, HOMER1, MAP2K1, HCN4, TMEM65, SYNGR1, AZIN1, HSP90AB1, RAB11A, HOXA9, SOX21, UBR3, SELENOT,
GLCCI1, SLC2A1, SMNDC1, FAM76A, OSBPL8, GFPT2, JAZF1, CHP1, NLK, STARD7, PTCH1, SS18L1, CREBBP, ARFGEF2, RBM12, MAPK1, TRPM8, AXIN2, SP7, ARHGAP12, SMARCA5, HOXB3, QKI, ZC3H12C, SREK1,
CTBP2, ATP2A2, MAPK6, GRK3, SEMA7A, TP53INP2, NDEL1, SORT1, MGA, BEAN1, BRD3, FEZ1, TSPAN12, PUM1, WDHD1, SMAD3, PGM2L1, KIF1B, SETBP1, SYNCRIP, RAB6A, IQSEC1, CAMTA1, MARCKS, BMP3,
LDLRAD3, GRIN2A, CTTNBP2NL, EML1, SPIN1, VPS36, TIAL1, SMAD4, KCNH8, ATRX, TMCC1, EGLN1, NCAM1, RAB14, CUL3, KDM7A, ZNF185, NR3C1, NCBP3, WIZ, ZNF292, CBLN2, FOXO1, TET2, EPM2AIP1,
ANKRD17, EBF3, PDE7B, TMED7, TMEM245, TRAPPC8, MED13L, TANC2, ONECUT2, UBL3, BCL11B, ESRRG, TMEM260, TGFB2, NFIA, HCFC2, SLC9A6, MTMR6, PAIP2B, MET, LRP8, LDLRAD4, GSK3B, ETV5, CXADR,
ZC3H12B, PRICKLE2, FGF5, PPM1A, CLYBL, KMT2D, PPP1CB, TSHZ2, NFIB, HIPK2, ZNF148, MRTFB, RORA, KCTD16, VMA21, PURA, KLF6, UBE2W, FOXN3, ARHGAP5, SAMD4A, PURB, EIF5A2, FOXO3, SLC1A2,
SAMD5, KBTBD6, INO80D, ZNF697, ANTXR2, KIAA1549L, XYLT1, EXPH5, PRR14L
